negative regulation of mitochondrial membrane potential (GO:0010917)
Rattus norvegicus, miEAA, GO Annotations indirect mature

microRNAs (2):
rno-miR-145-5p, rno-miR-30e-5p
